SB-340867
Homo sapiens, Probes & Drugs

Targets (4):
- GSK3A (glycogen synthase kinase 3 alpha): biochemical pActivity 6.5
- GSK3B (glycogen synthase kinase 3 beta): biochemical pActivity 6.5
- NNT (nicotinamide nucleotide transhydrogenase): inhibitor; biochemical pActivity 5.77
- CDK4 (cyclin dependent kinase 4): inhibitor; biochemical pActivity 5.71
